# PD005333

Organism: Homo sapiens
Source: Probes & Drugs

Targets (4):
- AKT1 (AKT serine/threonine kinase 1): biochemical pActivity 4.63
- CHEK1 (checkpoint kinase 1): biochemical pActivity 7.48
- GSK3B (glycogen synthase kinase 3 beta): biochemical pActivity 6.5
- PDPK1 (3-phosphoinositide dependent protein kinase 1): biochemical pActivity 6.35
